# PAX4

Organism: Homo sapiens
Source: Harmonizome dataset JASPAR Predicted Human Transcription Factor Targets 2025
Set type: transcription factor
Association: target gene-transcription factor associations predicted using known transcription factor binding site motifs
Measurement: association by computational motif search

paired box 4. This gene is a member of the paired box (PAX) family of transcription factors. Members of this gene family typically contain a paired box domain, an octapeptide, and a paired-type homeodomain. These genes play critical roles during fetal development and cancer growth. The paired box 4 gene is involved in pancreatic islet development and mouse studies have demonstrated a role for this gene in differentiation of insulin-producing beta cells. [provided by RefSeq, Jul 2008] (NCBI Entrez Gene Database, 5078)

Genes (1468):
AKAP17A, H4C15, ITGA10, PP2D1, API5, EVI5, SLC5A12, H3C7, HTR3E, COPS2, MRPL48, CD200R1, OR4K17, H2BC4, KLB, PRR23D2, ALG10B, CENPF, KIF2B, MSR1, OR4C6, NLRP4, CANT1, LIPI, DDI2,
OR8H2, ZMPSTE24, GPR141, OR8U1, ZRANB1, DOT1L, WDR76, MFAP1, CRYAB, PDE8B, SLC15A5, CCDC172, PRPSAP2, SLC38A1, MPV17L, FGF12, OR13G1, SRI, FAABTP, ZNF784, ETNK1, TRIM51, ZNF117, ERV3-1, OR4K2,
CTNNB1, PMF1-BGLAP, WFDC11, CST8, SLC26A3, TUSC3, CD163, OR5AC2, AKR1C1, MMP12, SPDYE8, GPHRA, TAAR8, OPN1MW3, ASMT, TMEM39B, TRAPPC8, SMTN, MINDY2, OR10K1, OR8H3, MS4A1, CSN1S1, OR2L13, CMKLR2,
RFPL4AL1, FCER1A, OR2L5, NPVF, KCNJ2, SLCO1B3, PDK4, DEFB130A, TRMU, ECM2, CPNE2, KIAA0408, CAPN7, GOLGA8N, VPS72, NOX3, OR7C2, MACC1, GFRAL, TRIM48, ZFAND2B, SPRYD4, HRNR, FCRLB, OR2T33,
ARTN, TMED7-TICAM2, GABRG1, GRID2, CYP7A1, ETFRF1, DNAI7, NDEL1, TRIP4, PCLAF, OR5L2, OR2J3, UFM1, OR4M2B, OR4Q3, SULT1E1, OR8G1, METTL2B, OR2L8, FYCO1, FNDC7, CUBN, RNLS, DBR1, YY2,
DUSP28, LGALS9C, KRTAP22-2, FABP9, GCM1, PLN, ASB14, METAP2, TRAPPC3L, COL28A1, SMC4, AGR2, UBA3, ATP12A, CNTNAP2, GPRC6A, CHGA, BCAS4, OR10G8, TRIM64, ANKRD44, UPB1, CDC14A, DMXL1, FKBP14,
MYH8, RRH, ZNF519, ZNF536, GRWD1, MEF2C, TAS2R10, CPA5, ZNF728, GFRA1, OR1L4, OR2G6, LURAP1L, MRNIP, PSMA7, RBM33-DT, CD1E, OR8K1, TRIM6-TRIM34, OR9I1, DDX60L, DSCAM, OR5D16, CTAGE8, OTOR,
CRYBG1, GYPE, TRAFD1, TRIM49D2, PTPN22, SLC25A46, NEIL1, ADH7, PNKD, GOLGA8B, IQCJ, OR2M2, CXCL10, ALG13, LCE1D, TAX1BP1, COPS3, SPO11, CORT, IGSF5, ASPN, SPTA1, NLRP11, FMO4, WDR3,
OR10R2, DHDH, ZCCHC13, PIAS2, TRPA1, PRR20E, LRRC70, FRMPD4, ZMAT4, DTHD1, GOLGA1, BRINP2, GSTA1, MYH1, CLCN5, HECA, ASB4, TMEM222, CXXC4, RFPL4A, SMARCAD1, STAM, MYH15, IGSF6, GAR1,
ZNF267, CMC2, GJE1, ABCB1, ZFHX4, OAZ3, MRPL9, HESX1, GMNC, CTR9, SLC35G1, PMEL, FOXC2, STS, PPP1R10, MIPEP, L3MBTL1, SLC11A2, ZBED1, NME9, PRMT6, REPIN1, NDST4, RIPOR1, PCDHA5,
OR4N2, PFDN2, ATL1, IGSF23, PNN, LHX8, H4C7, ITFG1, NIPSNAP3A, STARD3NL, UBN2, PLXNC1, GNG11, PTPRQ, OR4F17, OR4N5, MAPRE2, ZNF304, CLEC12B, GNE, GOLGA8T, GOLGA8H, SLC38A9, POLR1A, ARID1B,
HOOK3, OR4Q2, ZNF595, GGA1, ZBTB8A, TPX2, KRABD5, OR5AL1, OR10K2, TRIM39, TMEM218, OR7A5, OR7C1, MC2R, PIK3C3, EPB41L1, GLIS3, FAM240A, OR13A1, PCDHGA5, DEFB130B, ZNF620, ZNF619, RMDN2, LYG2,
RNF217, DCTN6, SCYL2, GLRX, CTLA4, SPINK13, GTPBP1, KRT222, PCDHA11, CNOT2, DUXB, RUBCNL, GPR87, GOLGA8J, SOSTDC1, MARCHF2, CR2, LAMA4, CLEC4A, METTL2A, SLCO1B1, TCERG1, OR2M3, KCNJ16, GJA8,
RBM27, OSTN, OR4K5, EPC1, UTP6, SFTA2, ACSS3, MUC20, SMR3B, SPATA7, KRTAP4-8, TSPAN33, MARCKS, ANKUB1, KLRC2, RRAGB, NUP155, PCDHA3, YOD1, PSKH2, PRAMEF14, ARHGEF9, HECTD2, CEACAM21, PRAMEF1,
PRAMEF2, TMPO, TDRD15, XKR9, LACTB2, GPA33, ANO3, FABP2, CASP10, MGA, OR6C6, OR5T1, IL17RD, ADAD1, PRAMEF26, PAG1, BMP10, NECTIN3, SLC24A4, THADA, KLHL12, DTX4, RANGRF, KCNRG, DEFB105A,
GLRX2, PCDHGB3, YIPF4, OR11H7, RBL2, ZC3HAV1, SUDS3, TPBG, COL4A6, COL4A5, NEBL, OR5I1, CYLC1, OR4P4, OR4K13, SPATA31F3, CD101, ASB11, S1PR1, PLEKHF2, ALMS1, MACROH2A2, CLCA4, FCGR1A, CACNG8,
RAB11A, DYRK1A, BTN3A3, COL5A2, FBXO40, CFAP299, ADAMTS19, HLA-DQB2, DEFB107B, FETUB, SPMIP7, TLX3, MAF1, OR10A7, H2BN1, KRTAP21-2, TCP11X2, TMC3, NKAPL, OTOL1, CREB5, MPG, SNRPN, FANCG, ZNF664,
EXOSC3, SLC39A9, OR10AG1, SLC9A4, IFNW1, ITM2B, INVS, OTP, APOH, SH3BGRL, HMGN5, KCTD4, CLDN12, FOSL2, LRIT3, NEO1, HGD, C8B, UBE2E3, HMSD, RBM17, PLGLB1, KLRF1, GJA9, TYR,
IFNE, ADAM20, PPIG, DAND5, MSRB3, SUGCT, TRIM50, TRIM74, SIDT1, HDAC1, GLIPR1, GNAT3, MS4A6E, SPATA6L, AGPAT5, AASS, ZNF212, MUC15, PGC, WDTC1, KRTAP2-3, UBE2T, PREX2, RPLP0, MON1B,
GPC3, POLR3F, PFKM, SHOC2, RFPL1, CPA4, TMEM41A, SCPPPQ1, MALRD1, BRSK1, NENF, RBBP6, HOXA2, PRAMEF7, PCYOX1, KIAA0586, FAM47B, AEN, OR6M1, OR4K14, RBL1, TMEM39A, POGLUT1, EI24, HYAL4,
TMEM209, MSANTD5, SEC11C, HEY2, WDR17, GPR158, OR14L1, ARHGEF7, CCL18, SPACA5B, HTR3B, SNX31, UGT3A1, MSH5, CDC42SE2, AGGF1, PXDNL, THBS2, TFEC, RBMXL2, MTRES1, RNASE9, SLC35G6, KDM4D, CWC15,
SPAST, HADHB, FDX1, NBPF19, MRPL58, POP5, NOPCHAP1, CORO7-PAM16, TMC1, KNSTRN, ERMN, TM4SF20, LYPLAL1, SMPDL3A, FZR1, PBOV1, WDR70, SPNS1, VAMP7, SUPT20HL1, SCO1, DBF4B, ABCA9, SERPINC1, LUZP2,
CDKL4, FAM240B, CHCHD2, OR5L1, SPRY1, PIN4, GRIA1, PCMT1, KLHL10, NT5C3B, ALDH1A3, PPP1R9B, GPR52, IMMP1L, HLA-DOB, EHF, ELK4, DUSP12, APBB1IP, LRRN3, SSU72L6, SAMD9L, SNX2, OR9G9, HIVEP3,
TAAR9, OR2AE1, SCARB1, SCHIP1, PCDHGC4, IMPG2, SLC10A7, LDHD, TMEM126A, SALL4, PTP4A1, NPIPB6, DLX1, LIPK, OR56B2, SZT2, MED8, DPP6, ZBED3, TRPM8, IFNAR1, NDUFA8, TNFRSF11B, UNCX, LIX1,
ZNF879, RNASE7, SEPTIN14, FRA10AC1, OR8S1, VANGL2, OR6Y1, ILDR2, MAEL, CD200R1L, KRT24, DEFB119, GPR21, NIT1, EMB, GNAS, IFT80, TAS2R7, CSNK2A2IP, IMP4, MGST1, OR4D10, OR8B3, ZNF444, NDNF,
OOSP1, CLK4, ATP11C, FAM216B, SMPD2, FLG2, OR2D3, RTRAF, ZNF396, NFATC4, TMPRSS3, ENTHD1, ERC2, KRTAP22-1, LPAR4, AK5, MRPS30, TNPO1, DDX46, H3-4, OPN5, PALMD, MRFAP1L1, GNG12, LOXL1,
OR2T8, MEST, HAO1, SAYSD1, RNF133, BAZ1A, TSPAN19, LRRIQ1, CHRFAM7A, CLEC17A, STX7, GUCY2D, ACY1, BUB1B-PAK6, OR5T3, FGL1, POU2F1, EIF4H, OR4L1, CLDN17, OR2L2, PLAAT4, ESM1, SNX12, BLK,
TMEM252, COL14A1, SERF1A, SERF1B, CLPSL1, TRPV6, CPED1, DNM3, FPR1, AARD, AGBL5, MTUS2, OR10A3, SIN3A, SPTBN1, LCE1F, TMPRSS11D, MANBAL, POLR3G, CFAP300, TLR1, TLR6, IL31RA, FANCC, KBTBD2,
DEFB103A, MSX2, OR2A1, ALAS2, KRT23, OR1L6, DTD1, A1CF, CSDC2, PCDHGA6, GABRG2, CYLD, STRADB, PCDHGA3, CRYGS, IL38, ALDH1B1, SUCO, GLYAT, ANTXRL, MTR, SCN3A, NSG1, CS, OBI1,
PITRM1, ETFBKMT, OR2L3, ACSM4, DSPP, CCDC192, TNK2, FAM47E-STBD1, PCYT1B, NDUFAF5, RBM46, PI3, GADD45A, CHIC1, PRR27, SLC22A8, PEX7, ERVV-1, COL4A2, MPZL3, ASXL3, NPAT, ATM, DAPK1, ZIM3,
CLTC, PRRG2, RSPH14, OR2T35, OR8J2, SLC9A9, CFAP73, OR6C3, GRB14, SEMA6A, SEMA4B, AGR3, CLEC7A, CT83, KRTAP10-11, PKD2L2, PTGES2, CLRN1, KLHL5, NEUROD6, IL22RA2, NPIPB7, OR2AP1, OR52K1, PNRC1,
OCLN, TAS2R9, MIX23, CCDC18, RXFP2, SGCG, ITGAV, SEH1L, UVRAG, CYLC2, PRAMEF11, RAP1B, PRAMEF6, TRIM40, CRYGC, DEFB103B, KRTAP20-2, RAB18, MTDH, ZNF235, ZBBX, HAPLN1, DEFB112, SPATA13, LIMK1,
VDAC2, YPEL2, ERMP1, OMD, EED, TAS2R41, LIMK2, NEU2, OSBPL9, ANKRD30B, DEFB110, CCNY, MICU2, GOPC, TRIM73, FMNL1, OR6K3, RPS24, PDE7B, PM20D2, XIRP2, PLAAT3, OR2A25, CFHR3, MS4A3,
NPM1, SLITRK5, TRIM58, MALSU1, RAB33B, SNTG1, CCL15, SMU1, OR2T11, APPL1, ASIC1, LIN9, CDKN3, IL33, TYRO3, IL34, CFHR4, C6orf89, CEPT1, RNF157, TRIML2, MYO1A, MED27, SATB2, TXNIP,
PCGF6, ZNF596, CABS1, MOCS2, HOXD4, A2M, TGFB1I1, PCDHB16, ARHGAP18, OR4C45, MIURF, FAM171B, PTPRC, B4GALNT2, CXCL13, ZCCHC17, SNRNP40, LDHB, SLC9C2, BTN3A2, CELA2B, XRRA1, SPCS2, DNAJB13, PCDHA6,
SNU13, TSPAN32, XPOT, CCDC116, BRD3OS, SSR3, CYRIA, WAC, LPGAT1, SEC24A, INPP4A, OR14J1, PCDHA10, GZMH, ATG7, UPRT, EPYC, CLEC3B, KIFAP3, SMCO3, TTC12, EOMES, COQ10B, LMO2, OR5D18,
HIF1AN, COBLL1, SCAP, FSD1L, SERPINB6, MGP, AGPAT4, OR52P1, EVA1A, RGS1, OR5D3, DMAC1, OVCH2, SCAF1, TNMD, TMEM165, ZNF677, COLEC10, PYROXD1, FABP7, BCL6, TRAF3IP2, TSPAN1, OR4E2, DNAH9,
PRMT9, MALT1, MANEA, TSLIG3B, PRKG1, PLEKHG7, SLC27A2, SLC22A7, GNRH2, PEX14, SCML4, PRR16, ZNF124, LMBRD1, ZNF606, CCDC7, ITGA1, PELO, SPINT4, TMPRSS11A, LPO, OR11A1, STAMBP, KIAA1586, FAM216A,
SGF29, APOOL, GIMD1, NRXN1, SPDYE16, SAMD9, SEC24D, SNCAIP, TASOR2, KRTDAP, TSPAN6, PACRGL, ZNF585A, NKAPD1, GSE1, HNRNPA1L2, UGT1A3, NRDE2, EPGN, JAM3, CRCP, PRKAB2, HRH4, OR9G4, LY6S-AS1,
CACNA1D, PBDC1, RASSF6, TRIM49C, TOR1AIP1, RAPGEFL1, NAE1, KMO, GMEB2, DDAH1, GABRA1, PM20D1, SLC25A44, TAS2R39, ISCU, IMMP2L, SERPINB8, ZNF143, OR51T1, FKBP6, RPTN, GALNT18, FABP12, ZNF594, TCIM,
NTMT2, FUT2, SERTM2, TENT2, DUXA, AP1AR, FXR1, SELENOP, FMO3, KLHDC2, APELA, JCHAIN, ARL9, UGT2A2, ASB15, HTN3, SLC25A5, TMEM176B, ADGB, IL15, CCDC178, GUCA1C, TRIM77, H2AC4, CXCR4,
RFXAP, WWTR1, GET1, CPSF4, SPHK1, OR6K6, H2AC25, CGRRF1, STK31, IFT22, FOLR2, TM4SF4, ARHGAP24, FIGN, SPMAP2L, CWF19L2, WASF3, SKA3, RGS3, DORIP1, ANO5, CDY1, SUMO4, DYTN, S100G,
SLC13A1, CCDC152, TRIM22, PCDHB3, FMNL1-AS1, GTPBP8, PNPO, SPRR2E, COX6C, BEST3, ZNF737, UGT1A4, ZYG11A, CATSPERE, PTPRZ1, PTX3, LMNTD1, PCDHB9, ZNF680, AKAP6, IDO2, ZNF91, ADH6, SMPDL3B, OR6C2,
SLC25A27, CYP39A1, KDM3B, MGAT4C, TMEM254, LGALS12, FAM221A, EQTN, ITPRID2, AAR2, GINS2, CCZ1B, SELENOI, PABIR1, OR2B6, POT1, ARHGEF26, TM9SF4, SP140, ST8SIA2, BMX, IQCB1, DMAP1, GALNT3, VMA21,
OR8J3, SPINK1, BARHL1, RGS18, RRM2, KLHL41, RRAS, CMTM7, BPIFB6, NUDCD1, ZNF681, PKN2, NSMCE1, LARS2, PYDC2, CYCS, FZD6, EFHC2, PCDHA1, ACOD1, OR51F1, DCTN3, CYP2C8, KLRC1, NPIPB11,
RALGAPB, IL1RAPL2, ADPRM, AIM2, OR52N4, OR8D1, THSD1, RNF148, NME5, TDRKH, SLC23A1, HLA-DMB, UTP20, LRRC39, H3-3A, PTTG2, DUSP21, IQCF1, SNURF, OSCP1, PLPPR2, RFPL4B, NHLRC2, LY86, ZNF436,
TMEM225B, MEI4, GYS2, SCYGR1, TEX50, SLITRK4, RIPK1, OIT3, ATXN7L3B, GABRR2, AK9, FIG4, OSCAR, DPY19L4, STXBP5L, RAB3GAP1, BPIFC, TIPARP, CD163L1, DNM1L, SPATA31H1, SF3B5, GCG, SWT1, ERICH5,
MEF2B, RFXANK, BORCS8-MEF2B, TBCA, EFHC1, PAQR8, KLHL15, RCC1, CPLX4, NYX, CD37, SPDYE11, UPK3B, ZNF687, MYL10, SPDYE12, HELT, FBXO36, MFN1, NTM, FOSB, XTBD1, RASSF9, OR52J3, PRAMEF13,
PDE6C, TMEM102, SYNM, FUNDC2, ATP6V0A1, GORAB, IL20RB, MS4A2, CERKL, TMPRSS7, RAPGEF3, GSTA5, MSS51, IQCJ-SCHIP1, TGFBR1, RPL6, NCF2, CLEC12A, ABCA6, NSUN7, VLDLR, NUTM1, NOP10, ING4, PRB3,
APOBEC3A_B, CFAP91, SPAG6, SEPTIN8, TCEAL4, RALGAPA1, SCG3, MRO, MNDA, OR1J2, TMEM150B, ZNF649, NUDT17, IFNG, OR9A2, OR4N4, OR4N4C, TAS2R8, NMUR2, CYP2S1, OR5D14, POMC, LRRC69, PHB1, SPATA31E1,
FAM47C, RUNDC3B, DKK1, MLPH, EVI2B, CUTC, MYPN, TRPC1, RADX, CAPN11, RNF185, ACRV1, TAS2R3, SCG2, OR2A14, KCNMB3, CD46, LRRC37A3, GABRR3, HACD3, AQP9, AICDA, PRB4, TSFM, SYNGAP1,
BLOC1S6, UQCRH, CCNB1IP1, PPIAL4E, FBF1, SEC23A, GAS2, TRDMT1, IFNL1, USH2A, USP25, LY6G6F, COX7A2L, CDR2, EREG, GPNMB, NSRP1, HLA-B, LDLRAD4, TPCN1, DRC10, OR13H1, FUT5, CA14, GZMA,
DMRTA1, ARHGAP11B, SLC48A1, RNF17, ZCRB1, GPR149, SPINK8, CHURC1-FNTB, MRPL19, OR4C15, TMEM71, NAALAD2, EBLN2, OR1L8, SLITRK6, TLE2, PLK4, OR5K4, PSMC2, TRAT1, TMEM205, RAB3D, XK, NR2F1, SHROOM3,
CD2AP, TAFA2, GDF5, HIVEP2, PAFAH1B1, GNB2, VCX3B, CA13, CT47C1, DMTF1, ANGPTL3, HVCN1, SULT1B1, FKBP1C, SGCD, LECT2, IL5, COIL, OR51Q1, SGMS2, CD83, PLEKHA6, SEC24C, AHSP, HEPH,
MAB21L2, AGTR2, SEMA4F, CSTF3, KIR3DL3, CYP27A1, MROH9, ITCH, SNRNP70, TARP, KRTAP24-1, DDIAS, HMBS, PLAAT2, HSD17B3, FSTL5, FMN2, MYRFL, RPGRIP1L, OR11H4, OR2J1, ITGAL, GPR171, OR10P1, GPC6,
HTN1, AKR1E2, OR10C1, SENP8, LYZ, RPUSD2, LMO3, AMPD2, DCBLD1, TRAPPC6B, CCDC28A, CNTN4, MATN2, STX19, C1S, SRSF8, TNFAIP6, C4BPB, CHD7, ADCK1, RDH8, BEX4, AMHR2, BPHL, DLC1,
RAB43, DEFA1B, DEFA3, DEFA1, KHDC1L, IL12B, OR13D1, RIGI, SNX21, TNNC2, SPMAP1, SAA2, MAML1, CNIH4, CDC42EP3, ARHGEF10, SMG8, FAM32A, TMSB15C, ZNF623, ARMCX3, FAM25G, FFAR2, VWC2, CAPN1,
GPR82, WWC1, MPHOSPH9, PLA2G1B, IL4, SOCS6, SERPINA10, PRRC2B, OR10Z1, BDH1, UGT3A2, GPR32, H2AC11, FAM151A, DEFA6, NIPSNAP3B, SLC26A7, NLRP5, HTR3C, CHD9NB, IBSP, SANBR, ATP6V1B2, RAB3C, SLFN14,
COX5A, DDB2, PTPRA, OR6F1, DAPP1, USP7, GALNTL5, TPSB2, RPP14, NME2, CTHRC1, PPP1R15A, HTD2, CCDC200, SH3BP5, CGN, HLA-E, SAMSN1

Link: https://ncbi.nlm.nih.gov/gene/5078
